Organism: Homo sapiens
Source: Harmonizome dataset Reactome Pathways 2024
Set type: pathway
Association: protein-pathway associations from curated pathways
Measurement: association by literature curation

Genes (10):
ARG1, ARG2, ASL, ASS1, CPS1, NAGS, NMRAL1, OTC, SLC25A15, SLC25A2

Set: Urea cycle
The sequence of reactions by which arginine is synthesized from ornithine, then cleaved to yield urea and regenerate ornithine. The overall reaction equation is NH3 + CO2 + aspartate + 3 ATP + 2 H2O = urea + fumarate + 2 ADP + 2 phosphate + AMP + diphosphate. (Gene Ontology, GO_0000050)
Link: https://reactome.org/PathwayBrowser/#/R-HSA-70635
